Organism: Homo sapiens
Source: Harmonizome dataset PFOCR Pathway Figure Associations 2024
Set type: pathway
Association: protein-pathway associations extracted from figures in published literature
Measurement: association by literature curation

Genes (8):
TOLLIP, ECSIT, TAB2, TRAF6, TAB1, TIRAP, MYD88, JUN

Set: PMC10421513__F10
Structure Characterization and Immunomodulatory Activity of Misgurnus anguillicaudatus Carbohydrates (Pathway Figure Optical Character Recognition, )
Study: PMC10421513
Link: https://pfocr.wikipathways.org/figures/PMC10421513__F10.html
